Il3
Mus musculus, miEAA, miRTarBase mature

microRNAs (6):
mmu-miR-297b-3p, mmu-miR-466a-3p, mmu-miR-466d-3p, mmu-miR-466e-3p, mmu-miR-466l-3p, mmu-miR-467g
